Organism: Mus musculus
Source: Enrichr library KOMP2 Mouse Phenotypes 2022
Set type: genes associated with a phenotype
Resource: https://www.mousephenotype.org/

Genes (35):
- Csf3r (colony stimulating factor 3 receptor)
- Mtpap (mitochondrial poly(A) polymerase)
- Abhd11 (abhydrolase domain containing 11)
- Alox15 (arachidonate 15-lipoxygenase)
- Sun1 (Sad1 and UNC84 domain containing 1)
- Casr (calcium-sensing receptor)
- Dnase1l2 (deoxyribonuclease 1-like 2)
- Cst3 (cystatin C)
- Med1 (mediator complex subunit 1)
- Parg (poly (ADP-ribose) glycohydrolase)
- Dnm2 (dynamin 2)
- B2m (beta-2 microglobulin)
- Bfsp1 (beaded filament structural protein 1, in lens-CP94)
- Igflr1 (IGF-like family receptor 1)
- Il20rb (interleukin 20 receptor beta)
- Clps (colipase, pancreatic)
- Ap2s1 (adaptor-related protein complex 2, sigma 1 subunit)
- Tiparp (TCDD-inducible poly(ADP-ribose) polymerase)
- Tmub2 (transmembrane and ubiquitin-like domain containing 2)
- Pla2g4b (phospholipase A2, group IVB (cytosolic))
- Enam (enamelin)
- Cd22 (CD22 antigen)
- Emc6 (ER membrane protein complex subunit 6)
- Cdk6 (cyclin dependent kinase 6)
- Panx2 (pannexin 2)
- Taf8 (TATA-box binding protein associated factor 8)
- Foxn1 (forkhead box N1)
- Fzd5 (frizzled class receptor 5)
- Ankfy1 (ankyrin repeat and FYVE domain containing 1)
- Ncoa5 (nuclear receptor coactivator 5)
- Lypd6 (LY6/PLAUR domain containing 6)
- Tmem160 (transmembrane protein 160)
- Clca1 (chloride channel accessory 1)
- Cep83 (centrosomal protein 83)
- Lamtor1 (late endosomal/lysosomal adaptor, MAPK and MTOR activator 1)

Gene list: Small Superior Vagus Ganglion (MP:0001102)
